regulation of tube diameter (GO:0035296)
Drosophila melanogaster, FlyEnrichr library GO Biological Process 2018

Set type: genes annotated to a Gene Ontology biological process

Genes (15):
- tnc (tenectin)
- deltaCOP (Coat Protein (coatomer) delta)
- raw (raw)
- dpp (decapentaplegic)
- Sec24CD (Secretory 24CD)
- rtv (retroactive)
- EcR (Ecdysone receptor)
- gammaCOP (Coat Protein (coatomer) gamma)
- kkv (krotzkopf verkehrt)
- Fas2 (Fasciclin 2)
- nrv2 (nervana 2)
- Atpalpha (Na pump alpha subunit)
- knk (knickkopf)
- garz (gartenzwerg)
- rib (ribbon)
